Set: endocytic patch (GO:0061645)
Species: Caenorhabditis elegans
Database: WormEnrichr library Coexpression Predicted GO Cellular Component 2018
Set type: genes predicted for the term from their co-expression with genes already linked to it

Genes (114):
fkh-9, alh-8, smp-1, lin-41, tsp-15, cal-5, unc-76, mmcm-1, acs-4, atx-2, tsp-20, hot-4, lec-2, fos-1, pis-1, gls-1, daf-16, ptp-4A2, nfx-1, ZC266.1, plpp-1.1, npr-23, T15B12.1, twk-13, mab-31,
dgtr-1, rab-7, parp-1, unc-93, spk-1, car-1, csnk-1, vhp-1, rab-5, osm-3, rpl-18A, C53H9.2, cgh-1, lpin-1, gla-3, ndx-9, egl-9, nnt-1, sqst-1, unc-87, let-23, ulp-4, rcan-1, unc-94, lip-1,
trx-1, ceh-88, pitr-1, rpl-7A, ubc-20, pqm-1, wdr-5.3, mpk-1, cyld-1, F09G2.1, gld-1, ippk-1, unc-60, ric-7, ctns-1, drap-1, gid-2, emb-30, svh-2, vps-35, lin-23, nprl-3, mvk-1, K05D4.9, rpl-23A.2,
kgb-2, lst-4, unc-96, plst-1, rnp-8, sqst-2, rab-11.1, alx-1, pkc-2, pxf-1, gnrr-2, ell-1, skn-1, hsf-1, gld-2, C04F12.8, best-20, C18B2.4, puf-8, ehs-1, cmd-1, num-1, vha-2, cdk-12, pct-1,
rsks-1, crtc-1, T03G6.3, klf-3, klp-11, ptc-1, unc-15, clh-1, sox-4, sel-5, rme-1, sem-4, glp-4, saeg-1
